canonical Wnt signaling pathway involved in positive regulation of cardiac outflow tract cell proliferation (GO:0061324)
Rattus norvegicus, miEAA, GO Annotations indirect mature

microRNAs (1):
- rno-miR-200a-3p
